Set: positive regulation of oxidoreductase activity
Species: Homo sapiens
Database: Harmonizome dataset GO Biological Process Annotations 2025
Description: Any process that activates or increases the frequency, rate or extent of oxidoreductase activity, the catalysis of an oxidation-reduction (redox) reaction, a reversible chemical reaction in which the oxidation state of an atom or atoms within a molecule is altered. (Gene Ontology, GO_0051353)
Link: http://amigo.geneontology.org/amigo/term/GO:0051353
Set type: biological process
Association: gene-biological process associations from curated gene annotations
Measurement: association by literature curation

Genes (12):
- ABL1 (ABL proto-oncogene 1, non-receptor tyrosine kinase)
- ABL2 (ABL proto-oncogene 2, non-receptor tyrosine kinase)
- COA8 (cytochrome c oxidase assembly factor 8)
- COX17 (cytochrome c oxidase copper chaperone COX17)
- EDN1 (endothelin 1)
- EDN2 (endothelin 2)
- FTMT (ferritin mitochondrial)
- FXN (frataxin)
- GDNF (glial cell derived neurotrophic factor)
- RFK (riboflavin kinase)
- SIRT3 (sirtuin 3)
- VDAC2 (voltage dependent anion channel 2)
